GO term: high-density lipoprotein particle receptor binding
Species: Bos taurus
Database: Gene Ontology annotations
Description: Binding to a high-density lipoprotein receptor.
Identifier: GO:0070653
Synonyms: HDL receptor binding; high-density lipoprotein receptor binding
Parent terms: is a lipoprotein particle receptor binding
Aspect: molecular function
Evidence codes: IBA biological aspect of ancestor; IEA electronic annotation

Genes annotated directly (3):
- APOA1 (apolipoprotein A1): enables, IEA
- APOA2 (apolipoprotein A2): enables, IEA
- APOC3 (apolipoprotein C3): enables, IBA
